Set: TCCSUP
Species: Homo sapiens
Database: Harmonizome dataset Achilles Cell Line Gene Essentiality Profiles
Description: disease: transitional cell carcinoma (Cell Line Ontology, CLO_0009283)
Set type: cell line
Association: gene-cell line associations by sensitivity of cell line to gene knockdown
Measurement: relative cell proliferation

Increased fitness (271):
GGT1, IFNA17, S100A4, ZNF101, MAN2A1, ABHD14A, KARS1, SCN11A, ANAPC5, MYO3B, ZBTB25, SUGT1, SLC35D4, VHL, FANCD2, GGT3P, RAD9A, ZNF655, FAT4, PTAFR, CRYAA, SEC22C, GALNT6, TPM3, KRR1,
LIMS1, KRT5, DDX51, PLEKHA5, MMP25, SP1, GGTLC1, EIF5B, ZNF440, DDX47, POLR2C, MCM4, ABLIM1, GEMIN2, SF3B3, PAPOLA, ATP6V0E2, KCNN2, ARSJ, ZNF490, PDE7A, LSAMP, JUP, PSMD12, GFPT1,
SLC34A2, ITGA9, CNGB3, FRAT1, RNF146, CASP6, PCDHAC1, POC1B-GALNT4, CWF19L1, IL4R, RAD23A, CACNA2D4, KCNN1, YWHAQ, IDS, RAN, RPS19, RBMS1, KRT24, TMX3, TM7SF2, POLD4, COPB2, DNAJC8, MSRA,
OR8S1, MLH1, NAPEPLD, ANXA4, ABL2, DKC1, IL16, GTF2A2, BMP8A, COBL, BIRC6, CSAD, TGIF2, BIRC2, UBL4B, UGGT1, POLR1B, SLC12A6, ECH1, DIP2A, AMDHD1, SSTR1, RNF152, TRIP13, PDCD1LG2,
GK5, SGCE, ISY1, ABCC11, RACGAP1, ADAMTS18, SERPINA2, PLSCR1, DPEP2, TMPRSS5, AHCYL2, MECP2, FXN, PEX5, SIRT2, SCN2A, EBP, HSD17B11, PC, CCT5, ZNF430, PADI3, ZNF813, MARK3, ATR,
PDE6A, ZIK1, ESM1, ISX, TBX5, ATG4C, OGFOD1, CEACAM3, DMTF1, ZNF160, PSMC2, TOMM40, PSMD13, NDUFAF1, ZCCHC9, TK1, S100A10, PHLPP2, CHGA, MRRF, PTGS2, ELOB, EID2, SSH3, ATP1A2,
HNRNPC, GJA5, SLC35B4, MBD6, NDUFB7, NACA2, IL17RE, TCF4, ABCB9, MTCH2, PTGR3, PTENP1, PIK3C2G, PHF5A, ATIC, USP54, RNF144A, MBIP, KLF15, USP18, ACTR3B, DPP6, EMP2, PHAX, SLAMF7,
TGFBR1, EIF4B, SLC35E4, PLIN3, ZBTB24, GPX6, TAAR6, ZNF45, ELF5, MFHAS1, HOXA9, FBXO27, TAS2R60, IL27RA, LILRP2, SLC33A1, IMP4, ZNF234, CHDH, TGFBR2, EXOSC2, YBX1, ATP5MF-PTCD1, ZRANB1, MERTK,
ASL, PTEN, APBB3, PHF1, HMMR, HTR6, GRM6, FAF2, EIF6, ETNK1, CPA4, BCCIP, DMBX1, GPAT4, DHX9, EIF4G1, ZNF57, RBM22, TSPOAP1, PLAG1, LAMP2, ARID1A, CHN1, CCL25, HK3,
LHB, AQP3, NR3C1, TAS2R4, TWF2, ZNF563, TIMM8A, ITGA2B, B3GAT2, RTF1, ARID1B, SSTR2, RPGRIP1, PSMC6, HCN3, PPARD, APOO, PVR, URM1, ARHGEF25, SUPV3L1, ATG4B, FREM1, RPS18, NUP93,
ZNF793, LOC100508408, CCNG1, EMSY, UHRF2, ZNF320, DOCK2, POFUT2, SF3B2, LGR6, DHRS4L1, DPM2, SOX14, CLCA4, TESK2, RAPGEFL1, SPRYD7, NUP155, CTNNB1, EPS8, PCDHB5

Decreased fitness (217):
GCNT2 SPINK1 PKN3 TRIP10 SAP30L ORM1 TBC1D9B SLC6A20 ACTC1 ATP12A TSTD2 NDUFA8 DGKG SIRPA INPP5D CYP26B1 UCK1 APPBP2 MGP ADH1A CD200R1 KCNJ8 NRG1 TMPRSS11D KAT7
UGT1A3 TAMALIN GIT2 RBM26 NDUFB3 DEGS1 PRODH LPAR2 EDN1 TAF4 ALX4 WWOX MYBPH GRK5 UGT1A4 VAMP7 VTI1A P3H1 GCKR TMOD4 TP53RK CHML EZR HIF1A GABRA3
GABRR3 IKZF5 TGFBR3 DHX36 LRRFIP2 UGDH GAB1 SNRNP27 IL17RB NME5 C5 ZBTB40 SLC25A33 TRIM25 RXRB GMPS NDST3 IMPA2 AKR1D1 USP2 SLC16A9 CCL5 RAB21 FRMPD2 ABCA7
SOX30 RXFP4 STRADA DNAJB4 ZNF800 DNAI7 IVD RLF SLC22A7 FBXO9 IL17C CCL14 GALNT3 TUSC2 ADH6 FOXL1 RGS9 EPCAM UGT2A1 TRIM27 NAA25 KCNH3 ZNF569 UGT1A5 ZNF135
HEMK1 RASL10A SPEN CYP2B6 G2E3 DUS3L ST13 SARDH ROCK1 HOXD11 NECTIN4 JUNB IGF1 PRSS2 GRIA4 ZNF423 PTGR2 L3MBTL2 H2BC18 SRGAP2 AUP1 UGT1A1 TLE3 H4C13 ZNF197
PPID ST6GALNAC4 BMPR1A PRKY CBX2 CCNT2 PDE7B ABHD16B ACSL3 SCAF11 AADAT ZNF571 ARHGAP24 CCNI CAMK1G ASF1B ALX3 KLRB1 SORBS1 BMPR2 LOC93432 ERP29 PPP1R2 NSD3 DPYD
PARP6 POFUT1 PTER TPM2 POLDIP3 INPP5A PGM3 ANK1 MOCS3 METRN GAL ZNF454 PNPLA6 LAMA2 SLC34A1 MPL ONECUT1 RPS6KL1 BAZ2B CSF2 ADRM1 ERCC6 PDXK ING2 SIRT5
GNAI2 CACNA2D1 EMX2 ENPP3 ADGRE5 CHRFAM7A TULP4 ATP2C1 CYP11B2 HECTD2 LPA GNAQ USP10 FZD3 FOXH1 ADD1 NUP160 CRELD1 LTB HNRNPR H2BP1 MEX3C ATP8B1 CHD9 PSIP1
PRAG1 SLC10A2 TAS2R5 PPP2R3A MIS18BP1 MEF2A STYX CDX4 NFAT5 ZNF254 DYRK1B ZEB2 BAG6 GPA33 SLC45A2 OR7G2 STK35
